Organism: Homo sapiens
Source: Probes & Drugs

Targets (6):
- AMPC: biochemical pActivity 5.55
- OPRD1 (opioid receptor delta 1): antagonist; biochemical pActivity 9.7; cellular pActivity 9.34
- OPRK1 (opioid receptor kappa 1): antagonist; biochemical pActivity 8.0; cellular pActivity 7.92
- OPRL1 (opioid related nociceptin receptor 1): biochemical pActivity 10.52; cellular pActivity 8.41
- OPRM1 (opioid receptor mu 1): antagonist; biochemical pActivity 8.2; cellular pActivity 7.86
- TGR: biochemical pActivity 4.35

Compound: naltrindole
